Curated Gene Ontology annotations of one organism
Evidence codes: EXP inferred from experiment

extracellular region (cellular component, GO:0005576)
- Q0N4U8 (Alpha/kappa-conotoxin pl14a): located in, EXP PMID:16819832
- B3SVF0 (Conopeptide Y-Pl1): located in, EXP PMID:18505731
- P0C260 (Conomap-Vt): located in, EXP PMID:16797543
- P0DUQ7 (Conotoxin Pl071): located in, EXP PMID:26506909
- P0DUQ6 (Conotoxin Pl171): located in, EXP PMID:26506909
- P0DUQ8 (Conotoxin Pl064): located in, EXP PMID:26506909
- D9IWN7 (Conotoxin Pl168): located in, EXP PMID:26506909

Organism: Conus planorbis
